Organism: Caenorhabditis elegans
Source: Alliance of Genome Resources disease annotations
Evidence codes: IEA electronic annotation

Associated genes (1):
- sph-1 (MARVEL domain-containing protein): implicated via orthology, IEA based on SYP (Hsa)

Disease: non-syndromic X-linked intellectual disability 96
A non-syndromic X-linked intellectual disability characterized by mild to moderate intellectual disability that has material basis in hemizygous mutation in SYP on chromosome Xp11.23.
Identifier: DOID:0112035
Synonyms: INTELLECTUAL DISABILITY, X-LINKED 96; MRX96; XLID96; X-linked intellectual developmental disorder 96; X-linked mental retardation 96
Parent terms: is a non-syndromic X-linked intellectual disability; is a X-linked recessive disease
